Organism: Homo sapiens
Source: Probes & Drugs

Targets (5):
- CYP3A4 (cytochrome P450 family 3 subfamily A member 4): biochemical pActivity 5.29
- CYP2C9 (cytochrome P450 family 2 subfamily C member 9): biochemical pActivity 6.14
- CYP2C8 (cytochrome P450 family 2 subfamily C member 8): biochemical pActivity 5.7
- TDO2 (tryptophan 2,3-dioxygenase): cellular pActivity 5.41
- IDO1 (indoleamine 2,3-dioxygenase 1): inhibitor; biochemical pActivity 8.47; cellular pActivity 8.55

Compound: Linrodostat
